Organism: Homo sapiens
Source: Enrichr library BioPlex 2017
Set type: proteins that physically interact with the named protein or belong to its complex
Resource: http://bioplex.hms.harvard.edu/

Genes (11):
CCNY, CCNYL1, CDK17, CDK18, CDK8, CILK1, CSNK2A1, CSNK2A2, GTF2F1, MCMBP, NUP54

Set: CDK16
